nucleoside triphosphate metabolic process
Schizosaccharomyces pombe, Gene Ontology annotations

The chemical reactions and pathways involving a nucleoside triphosphate, a compound consisting of a nucleobase linked to a deoxyribose or ribose sugar esterified with triphosphate on the sugar.

Identifier: GO:0009141
Synonyms: nucleoside triphosphate metabolism
Parent terms: is a phosphorus metabolic process
Child terms with annotated genes: nucleoside triphosphate biosynthetic process (24); nucleoside triphosphate catabolic process (1); ATP metabolic process (34); CTP metabolic process (5); GTP metabolic process (3); UTP metabolic process (1)
Aspect: biological process
Evidence codes: IBA biological aspect of ancestor

Genes annotated directly (1):
- npp1 (nucleotide pyrophosphatase): involved in, IBA

Further genes annotated to more specific terms (42):
- adk1 (adenylate kinase Adk1)
- atp1 (F1F0 ATP synthase subunit alpha)
- atp14 (F1-ATPase subunit H)
- atp15 (F0-ATPase epsilon subunit Atp15)
- atp16 (F1-ATPase delta subunit atp16)
- atp17 (F0-ATPase subunit F)
- atp18 (F0-ATPase subunit J)
- atp19 (F0-ATPase subunit K)
- atp2 (F1F0 ATP synthase subunit beta)
- atp20 (F0-ATPase subunit G)
- atp3 (F1-ATPase gamma subunit atp3)
- atp4 (F0-ATPase subunit atp4)
- atp5 (F0-ATPase delta subunit atp5)
- atp6 (ATP synthase F0 subunit 6)
- atp7 (F0-ATPase subunit D)
- atp8 (ATP synthase F0 subunit 8)
- atp9 (ATP synthase F0 subunit 9)
- cts1 (CTP synthase Cts1)
- eno101 (enolase)
- eno102 (enolase)
- fba1 (fructose-bisphosphate aldolase Fba1)
- gpd3 (glyceraldehyde 3-phosphate dehydrogenase Gpd3)
- gpm1 (phosphoglycerate mutase Gpm1)
- gua1 (IMP dehydrogenase Gua1)
- guk1 (guanylate kinase)
- ham1 (nucleoside triphosphatase Ham1)
- hxk1 (hexokinase 1)
- hxk2 (hexokinase 2)
- inh1 (ATPase inhibitor)
- ndk1 (nucleoside diphosphate kinase Ndk1)
- pfk1 (6-phosphofructokinase)
- pgi1 (glucose-6-phosphate isomerase)
- pgk1 (phosphoglycerate kinase Pgk1)
- pyk1 (pyruvate kinase)
- tdh1 (glyceraldehyde-3-phosphate dehydrogenase Tdh1)
- tim11 (F0-ATPase subunit E)
- tpi1 (triose-phosphate isomerase Tpi1)
- urk1 (uridine kinase/uracil phosphoribosyltransferase)
- vma1 (V-type ATPase V1 domain-containing subunit A)
- vma2 (H(+)-transporting V1 sector ATPase subunit B)
- yfh7 (uridine kinase)
- ynd1 (apyrase)
